# Narcolepsy 1

Organism: Homo sapiens
Source: Rat Genome Database disease ontology annotations
Evidence codes: EXP inferred from experiment; IAGP association of genotype and phenotype

Genes annotated directly (2):
- EIF3G (eukaryotic translation initiation factor 3 subunit G): IAGP from ClinVar PMID:25669430
- HCRT (hypocretin neuropeptide precursor): EXP from CTD; IAGP from ClinVar; IAGP from OMIM

Identifier: DOID:9002925
Synonyms: Narcoleptic Syndrome 1; NRCLP1; Type 1 narcolepsy
Parent terms: is a narcolepsy
